Organism: Homo sapiens
Source: miEAA, miRPathDB GO Biological process mature

microRNAs (10):
hsa-miR-875-5p hsa-miR-6740-5p hsa-miR-27a-5p hsa-miR-133b hsa-miR-133a-3p hsa-miR-101-3p hsa-miR-221-3p hsa-miR-34c-3p hsa-miR-34a-5p hsa-miR-200a-3p

microRNA set: tongue development
